Phenotype: chemical compound accumulation: abnormal (N-glycan)
Species: Saccharomyces cerevisiae S288C
Database: Saccharomyces Genome Database phenotype annotations
Parent terms: is a chemical compound accumulation: abnormal

Genes whose perturbation gives this phenotype (1):
- CWH41 (mannosyl-oligosaccharide glucosidase): null, classical genetics, shift in major glycans assayed using MALDI-TOF MS based N-glycan profiling; wt cells contain N-glyca PMID:40674822
